Oligodendrocyte precursor cell, Cortex
Mus musculus, CellMarker 2.0

Cell Ontology: CL:0000681
Papers: Decoding the Transcriptional Response to Ischemic Stroke in Young and Aged Mouse Brain. Cell reports 2020 (PMID 32553170)
Tissue: Cortex
Condition: normal

Marker genes (2):
- Tnfaip2 (tumor necrosis factor, alpha-induced protein 2): experiment (PMID 32553170)
- Rab37 (RAB37, member RAS oncogene family): experiment (PMID 32553170)
